microRNA set: DCAF1
Species: Homo sapiens
Database: miEAA, miRTarBase mature

microRNAs (2):
- hsa-miR-17-5p
- hsa-miR-484
